increased growth hormone level
Mus musculus, Mouse Genome Informatics, Mammalian Phenotype annotations of single-gene genotypes

greater than the expected concentration of the hormone that promotes body growth, fat mobilization, and inhibition of glucose utilization

Identifier: MP:0005137
Synonyms: increased level of GH; increased level of growth hormone; increased level of pituitary growth hormone; increased level of somatotropic hormone; increased level of somatotropin
Parent terms: is a abnormal growth hormone level; is a increased pituitary hormone level
Child terms with annotated genes: increased circulating growth hormone level (15)

Genes whose perturbation gives this phenotype (5):
- Cpe (carboxypeptidase E): Cpe<fat>/Cpe<fat> PMID:9144234
- Dmd (dystrophin, muscular dystrophy): Dmd<mdx>/Dmd<mdx> PMID:8064326
- Drd2 (dopamine receptor D2): Drd2<tm1Low>/Drd2<tm1Low> PMID:11897683
- Leap2 (liver-expressed antimicrobial peptide 2): Leap2<em1Jmz>/Leap2<em1Jmz> PMID:34428557
- Npy2r (neuropeptide Y receptor Y2): Npy2r<tm1.1Hhz>/Npy2r<tm1.1Hhz> PMID:17272395

Further genes annotated to more specific terms (14):
- Foxa1 (forkhead box A1)
- Sst (somatostatin)
- Adrm1 (adhesion regulating molecule 1 26S proteasome ubiquitin receptor)
- Htr2c (5-hydroxytryptamine (serotonin) receptor 2C)
- Mex3c (mex3 RNA binding family member C)
- Hnf1a (HNF1 homeobox A)
- Cort (cortistatin)
- Ggt1 (gamma-glutamyltransferase 1)
- Lmna (lamin A)
- Stat5b (signal transducer and activator of transcription 5B)
- Fgf21 (fibroblast growth factor 21)
- Igf1 (insulin-like growth factor 1)
- Ghr (growth hormone receptor)
- Zmpste24 (zinc metallopeptidase, STE24)
